Disease: patterned macular dystrophy 1
Species: Danio rerio
Database: Alliance of Genome Resources disease annotations
Description: A patterned macular dystrophy characterized by bilateral accumulation of pigmented or yellowish material at the level of the retinal pigment epithelium in lesions that resemble the wings of a butterfly that has material basis in heterozygous mutation in the PRPH2 gene on chromosome 6p21.
Identifier: DOID:0060866
Synonyms: butterfly-shaped pigmentary maculary dystrophy 1; MDPT1
Parent terms: is a patterned macular dystrophy
Evidence codes: IEA electronic annotation

Associated genes (2):
- prph2a (peripherin 2a (retinal degeneration, slow)): implicated via orthology, IEA based on PRPH2 (Hsa), Prph2 (Mmu)
- prph2b (peripherin 2b (retinal degeneration, slow)): implicated via orthology, IEA based on PRPH2 (Hsa), Prph2 (Mmu)
